Set: Eczema
Species: Homo sapiens
Database: Enrichr library GeDiPNet 2023
Set type: genes associated with a disease
Resource: http://gedipnet.bicnirrh.res.in/

Genes (255):
ACTL9, ACVRL1, ADAD1, AHI1, ANAPC1, ANKRD16, ARHGAP15, ARID1B, ARRDC1, ATXN2, AUTS2, BACH2, BATF3, BLTP1, BNC2, CARD11, CARD14, CARINH, CASP8, CASR, CAVIN1, CCDC26, CCDC80, CCDC88B, CCDST,
CCL11, CCL17, CCL22, CCL24, CCL5, CCR3, CCR5, CD14, CD247, CD28, CD3G, CFHR4, CHD8, CLEC16A, COL15A1, COL1A1, COL5A1, COL5A2, CSTA, CTLA4, CXCL10, CXCR3, CYBA, CYBB, CYBC1,
D2HGDH, DDX41, DHCR7, DIAPH1, DLEU1, DLGAP1, DNAJC21, DNMT3A, DOCK8, EDA, EDAR, EDARADD, EFL1, EMSY, ENG, ERCC2, ERCC3, ETV7-AS1, EVI5, EXOC6B, EYA2, FCER1G, FECH, FGD2, FGF12,
FLG, FLI1, FOSL2, FOXO1, FOXP3, GGNBP2, GINS1, GLB1, GNA11, GNAQ, GSAP, GSDMA, GTF2E2, GTF2H5, HDAC4, HLA-DQA1, HLA-DQB1, HLA-DRB1, HPGD, ICAM5, IFNG, IFNL3, IKZF2, IL10, IL13,
IL18R1, IL1B, IL2RA, IL31, IL33, IL33R, IL4, IL4R, IL5, IL6, IL6R, IL6ST, IL7R, INPP5D, IQGAP1, ITPR3, JAK1, JAZF1, KANSL1, KDF1, KRT1, KRT16, KRT9, LCLAT1, LIG4,
LINC00299, LINC00598, LINC01237, LINC01814, LPP, LRRC43, MAPK8, MBTPS2, MIPEP, MIR4435-2HG, MLF2, MPLKIP, MS4A2, MSMB, MSN, MTHFD1, MYSM1, NCF1, NCF2, NCF4, NFATC2, NFKB1, NOD2, NOS3, NPHP3-ACAD11,
NRROS, NSMCE3, NSUN2, OTUD7B, OTULINL, OVOL1, PAH, PCCA, PCCB, PGM3, PHF19, PIGX, PITPNM2, PLA2G7, PLCL1, PLXNC1, POLE, POLG, POLI, PPARA, PPCDC, PRDM16, PRKCQ-AS1, PRR5L, PTPRC,
PTPRK, RAC1, RAD51B, RAI1, REL, RERE, RIT1, RMI2, RNF113A, RNU4ATAC, RORA, RTTN, RUNX1, RUNX3, S100A8, SBDS, SELE, SGF29, SIK1, SIK3, SLAMF1, SLC11A1, SLC15A2, SLC30A2, SLC35D1,
SLC39A8, SLCO2A1, SMAD3, SMAD4, SMAD7, SMARCA2, SMG6, SOCAR, SPINK5, SPPL3, SPRR2E, SRD5A3, SRP54, STAT1, STAT3, STAT5B, STAT6, STX18-AS1, SUFU, SUOX, TASOR, TEF, TESPA1, TGM5, TH2LCRR,
TLR1, TNFAIP3, TNFAIP8, TNFRSF11A, TNFRSF18, TNFRSF1B, TNFRSF8, TNFSF4, TP63, TRAF6, TRPM1, TSLP, TTC28, UBA5, UBE2E2, UNC80, VNN1, VNN2, WAS, WDPCP, WIPF1, ZAP70, ZBTB38, ZBTB46, ZBTB7B,
ZDHHC12, ZNF217, ZNF365, ZNF652, ZNF800
